Organism: Homo sapiens
Source: Enrichr library Orphanet Augmented 2021
Set type: genes associated with a disease
Resource: http://www.orphadata.org/

Genes (101):
AHNAK2 DAG1 PHLDA3 RBFOX2 NLGN2 COL6A1 KIRREL1 SLC4A3 CHST3 LRP11 SH3BP4 LAMB2 TEAD1 TEAD3 SYDE1 SNX7 CEP170B BOK NR2F6 EGFR SIX5 PFN2 AMOTL2 EPHA2 LAMB1
NXN MMP15 FKBP9 PTPRF ARHGAP23 CASKIN2 AGRN FAT1 CCND1 GNG12 TMEM132A ARHGAP39 PARVA TJP1 PLEKHG5 DLG5 DDAH1 MTSS2 GPR176 PACSIN3 ARHGEF17 B4GALT2 WFS1 GNA11 COL12A1
S100A16 GPC1 ENAH RHBDF1 OBSL1 DAB2IP EPN2 CHPF CCN1 NR2F2 CDR2L PLXNA1 FJX1 PTPRU SH3PXD2B RAB11FIP5 DENND2B GTF2IRD1 LAMA5 GIPC1 SEZ6L2 CNOT12 PALLD BCAR1 FKBP10
PLXNB1 PTPN21 CAP2 ANTXR1 COL16A1 HSPA12A YAP1 GLIS2 TRNP1 EPB41L1 SCARA3 MYO1B ADCY6 SEMA3F NCKAP1 TPBG RND3 LARP6 TBC1D16 NFE2L1 NUAK1 CD276 DDR1 TMEM54 NCS1
PCGF2

Set: Isolated biliary atresia ORPHA:30391
